ischiocoxopodopatellar syndrome
Xenopus tropicalis, Alliance of Genome Resources disease annotations

A dysostosis characterized by hypoplasia or aplasia of the patellas and various anomalies of the pelvis and feet that has material basis in heterozygous mutation in the TBX4 gene on chromosome 17q23.2.

Identifier: DOID:0111382
Synonyms: congenital coxa vara, patella aplasia and tarsal synostosis; coxopodipatellar syndrome; coxo-podo-patellar syndrome; coxopodopatellar syndrome; ICPPS; ischiocoxopodopatellar syndrome with or without pulmonary arterial hypertension
Parent terms: is a autosomal dominant disease; is a synostosis; is a Coxa Vara
Evidence codes: IEA electronic annotation

Associated genes (1):
- tbx4 (T-box 4): implicated via orthology, IEA based on TBX4 (Hsa)
